ZFPM2 (zinc finger protein, FOG family member 2)
Homo sapiens, ChEA3 tissue library, prostate

Content: genes co-expressed with the factor in samples of this tissue

Co-expressed genes (300):
RPH3A, USHBP1, TTC16, TNNT2, C12orf60, FBXO48, RP11-44F14.1, TMEM213, NME6, MYOM3, TRIM73, ELAVL4, CCDC198, KCNA7, LRRC74B, PLCD4, CCDC157, MAP3K15, IL12RB1, MYO3B, ZNF250, ZBP1, LRRC2, MPL, CTCFL,
DPEP2, CFAP221, OPRM1, ANXA13, CIMIP5, SLC52A1, ZNF101, CHRM5, TTC34, CD3G, RDH16, NUGGC, GRM4, B3GALT1, TMPRSS11B, MORN1, IZUMO1, DGKG, SLC1A6, RP11-286N22.8, FADS6, RASGRP4, AC004076.7, LILRB4, SLC24A4,
NANOGP1, MYO15A, MORN3, MEFV, MYPN, RP11-460G11.2, ATCAY, CRX, EFCAB5, CCDC30, ABHD12B, PRDM14, GS1-124K5.2, KIF6, SLC7A14, UPB1, IARS2P1, HECW2, USP48, RP5-994D16.11, MRPS17P1, ZC3H12D, FCHO1, GPR83, CMSS1,
TMEM78, AL365202.1, L1TD1, AJAP1, HYI, SLC30A8, CACNG8, PRDM7, TNIP3, RP11-2I17.1, CPT1C, SLC2A14, FGGY, AKNAD1, ZNF555, KIAA2012, LRRC34, OTUD6A, TEX35, LRRD1, ZNF843, CCDC171, TPRXL, DRC3, ZNF619,
GSDMA, SFXN5, NDE1P2, DRAXIN, FPGT-TNNI3K, IRGM, NPAP1P2, FAM178B, CROCCP2, LIN28A, PATE4, SCRG1, RP11-153I24.5, FAM181B, BSND, RPL21P135, SAG, PRSS40A, SNTG1, ATG10, WTAPP1, TNFRSF9, RP11-680E19.1, RP5-1063M23.3, ZNF490,
TSLIG1, AC010886.2, TCEANC2, ACP7, RP11-687F6.4, PCBP3, CPLX4, HTR3B, C13orf42, MAS1, DDX11L1, DYNLT5, IGFL4, CD300LD, RP4-730K3.3, CPEB1, DNM1P46, GALNT15, FBXW12, CTD-2311M21.2, DNAAF6, ZNF835, TM4SF20, RP4-631H13.6, FAM106A,
KRT18P57, NR5A2, AP002962.1, CELA2B, GAB3, FBXO43, RP1-39G22.4, CELA2A, ZFP42, CFAP74, SLIRP-OT1, OPRD1, ABRAXAS1, ASB4, DNAH17, DLGAP3, CACNA1F, RP5-1065J22.4, RIPPLY3, TMEM266, CLCN3P1, DOCK8-AS1, RPL7P8, COL24A1, MPP4,
NOS1, RP11-111M22.2, AC008132.13, PINLYP, ZNF208, PRDM5, IDO2, RP5-1000K24.2, CASP10, PAX4, AC008914.1, RP4-665N4.4, SLC4A8, PKD1L2, RP4-591B8.2, ZIM3, ERN2, ZBTB8B, DHDDS, NAP1L4P1, SCML4, CD209, LRRC10, ZNF200, EFCAB6,
CROCCP3, TMC2, NMNAT1, FCRL2, IQCC, HAUS8, CFAP97D1, DNAI3, CSF2RA, ZSWIM5, PGAM1P11, RP11-454F8.2, AC007326.1, DNAH3, OR7D2, FAM135B, IZUMO2, LYL1, PCDH15, PTBP2, GOLGA6L22, RP4-803A2.2, PRDM16, PNPLA1, CCL28,
SHISAL2A, RP11-426L16.10, GPR137C, ACTG1P9, SLC2A3P2, RGMA, ABCA9, IGHVII-28-2, EPPIN, CHST6, ARHGAP42P4, RP4-713B5.2, PGBD4, CTD-2369P2.10, ZNF568, CYP21A1P, STPG1, RP1-134O19.3, RP11-275F13.3, RP11-5P18.1, RBFOX3, SLC5A9, FHL3, RP11-386I23.1, METTL6,
QPRT, SHE, AP4S1, PMF1-BGLAP, PSMD9, ART4, P2RX4, CYP27C1, VWA5B1, METTL21EP, CSMD2, RP11-201O14.1, RP11-74M13.4, RP5-994D16.12, GAPDHP33, PPP1R8P1, CTB-167G5.6, P3H1, TAS1R1, TIE1, RP11-730A19.5, PHTF1, RP11-132G19.3, CCDC162P, PANO1,
RP11-293K19.1, RP5-859M6.1, HSD3BP5, HSD3B2, ASPA, GAPDHP72, CAGE1, RP4-654C18.1, SCN1A, PABIR3, UNC45B, ZNF540, RP11-4K3__A.3, ZNF19, NOL9, YWHAQP5, ZNF362, CA14, P2RX5-TAX1BP3, ZNF385D, TCF23, RP11-184I16.3, ALG14, DCDC2B, RP3-476K8.4
